Organism: Homo sapiens
Source: miEAA, miRBase Seed family mature

microRNAs (1):
hsa-miR-3914

microRNA set: AGGAACC
